Organism: Homo sapiens
Source: Harmonizome dataset GO Molecular Function Annotations
Set type: molecular function
Association: gene-molecular function associations from curated gene annotations
Measurement: association by literature curation

Genes (50):
- ADRA1A (adrenoceptor alpha 1A)
- DRD4 (dopamine receptor D4)
- HTR6 (5-hydroxytryptamine receptor 6)
- TAAR9 (trace amine associated receptor 9)
- HRH4 (histamine receptor H4)
- TAAR2 (trace amine associated receptor 2)
- TAAR6 (trace amine associated receptor 6)
- HRH2 (histamine receptor H2)
- HTR3D (5-hydroxytryptamine receptor 3D)
- CHRM4 (cholinergic receptor muscarinic 4)
- HTR5A (5-hydroxytryptamine receptor 5A)
- TAAR1 (trace amine associated receptor 1)
- HTR2A (5-hydroxytryptamine receptor 2A)
- HTR4 (5-hydroxytryptamine receptor 4)
- ADRB3 (adrenoceptor beta 3)
- ADRB1 (adrenoceptor beta 1)
- DRD3 (dopamine receptor D3)
- HTR1D (5-hydroxytryptamine receptor 1D)
- TAAR8 (trace amine associated receptor 8)
- ADRB2 (adrenoceptor beta 2)
- ADRA1B (adrenoceptor alpha 1B)
- HTR2C (5-hydroxytryptamine receptor 2C)
- HRH3 (histamine receptor H3)
- HTR3C (5-hydroxytryptamine receptor 3C)
- ZNF219 (zinc finger protein 219)
- DRD5 (dopamine receptor D5)
- HTR1B (5-hydroxytryptamine receptor 1B)
- CHRM5 (cholinergic receptor muscarinic 5)
- HTR3B (5-hydroxytryptamine receptor 3B)
- ADRA2C (adrenoceptor alpha 2C)
- ADRA1D (adrenoceptor alpha 1D)
- CHRM3 (cholinergic receptor muscarinic 3)
- HTR3A (5-hydroxytryptamine receptor 3A)
- NISCH (nischarin)
- GPR52 (G protein-coupled receptor 52)
- HTR1F (5-hydroxytryptamine receptor 1F)
- ADRA2B (adrenoceptor alpha 2B)
- HRH1 (histamine receptor H1)
- ADRA2A (adrenoceptor alpha 2A)
- HTR1A (5-hydroxytryptamine receptor 1A)
- GPR161 (G protein-coupled receptor 161)
- HTR2B (5-hydroxytryptamine receptor 2B)
- HTR7 (5-hydroxytryptamine receptor 7)
- GPR21 (G protein-coupled receptor 21)
- DRD1 (dopamine receptor D1)
- HTR3E (5-hydroxytryptamine receptor 3E)
- CHRM2 (cholinergic receptor muscarinic 2)
- CHRM1 (cholinergic receptor muscarinic 1)
- TAAR5 (trace amine associated receptor 5)
- HTR1E (5-hydroxytryptamine receptor 1E)

Gene list: g-protein coupled amine receptor activity
Combining with an extracellular amine and transmitting the signal across the membrane by activating an associated G-protein; promotes the exchange of GDP for GTP on the alpha subunit of a heterotrimeric G-protein complex. (Gene Ontology, GO_0008227)
Link: http://amigo.geneontology.org/amigo/term/GO:0008227
